# TIR domain binding

Organism: Homo sapiens
Source: Harmonizome dataset GO Molecular Function Annotations 2023
Set type: molecular function
Association: gene-molecular function associations from curated gene annotations
Measurement: association by literature curation

Interacting selectively and non-covalently with a Toll-Interleukin receptor (TIR) domain of a protein. The TIR domain is an intracellular 200 residue domain that is found in the Toll protein, the interleukin-1 receptor (IL-1R), and MyD88; it contains three highly-conserved regions, and mediates protein-protein interactions between the Toll-like receptors (TLRs) and signal-transduction components. (Gene Ontology, GO_0070976)

Genes (1):
- MYD88 (MYD88 innate immune signal transduction adaptor)

Link: http://amigo.geneontology.org/amigo/term/GO:0070976
